Organism: Homo sapiens
Source: Gene Ontology annotations
Aspect: molecular function
Evidence codes: EXP inferred from experiment; IBA biological aspect of ancestor; IMP mutant phenotype

Genes annotated directly (1):
- SLC25A26 (solute carrier family 25 member 26): enables, EXP PMID:14674884; IMP PMID:14674884; EXP PMID:26522469; IBA

GO term: S-adenosyl-L-methionine transmembrane transporter activity
Enables the transfer of S-adenosylmethionine from one side of a membrane to the other. S-adenosylmethionine is S-(5'-adenosyl)-L-methionine, an important intermediate in one-carbon metabolism.
Identifier: GO:0000095
Synonyms: S-adenosyl methionine permease activity; S-adenosyl methionine transporter activity; S-adenosylmethionine permease activity; S-adenosylmethionine transmembrane transporter activity; SAM transmembrane transporter activity
Parent terms: is a sulfur compound transmembrane transporter activity
Child terms with annotated genes: S-adenosyl-L-methionine:S-adenosyl-L-homocysteine antiporter activity (1)
